# abnormal brachial plexus formation

Organism: Mus musculus
Source: Mouse Genome Informatics, Mammalian Phenotype annotations of single-gene genotypes

abnormal formation of the arrangement of nerve fibers, running from the spine, formed by the ventral rami of the lower cervical and upper thoracic nerve root, specifically from below the fifth cervical vertebra to above the first thoracic vertebra

Genes whose perturbation gives this phenotype (4):
- Dbn1 (drebrin 1): Dbn1<tm1b(KOMP)Wtsi>/Dbn1<tm1b(KOMP)Wtsi>
- D930028M14Rik (RIKEN cDNA D930028M14 gene): D930028M14Rik<tm1a(EUCOMM)Wtsi>/D930028M14Rik<tm1a(EUCOMM)Wtsi>
- H13 (histocompatibility 13): H13<tm1b(KOMP)Wtsi>/H13<tm1b(KOMP)Wtsi>
- Chtop (chromatin target of PRMT1): Chtop<tm1a(EUCOMM)Wtsi>/Chtop<tm1a(EUCOMM)Wtsi>

Identifier: MP:0013915
Synonyms: abnormal brachial nerve plexus formation
Parent terms: is a abnormal somatic nervous system morphology
